sinoatrial
Homo sapiens, Harmonizome dataset GeneRIF Biological Term Annotations

Set type: biological term
Association: gene-biological term associations from literature-supported statements describing functions of genes
Measurement: association by literature curation

Genes (10):
- ANK2 (ankyrin 2)
- CACNA1D (calcium voltage-gated channel subunit alpha1 D)
- EGFR (epidermal growth factor receptor)
- GJD3 (gap junction protein delta 3)
- HCN4 (hyperpolarization activated cyclic nucleotide gated potassium channel 4)
- ITPR2 (inositol 1,4,5-trisphosphate receptor type 2)
- NRG1 (neuregulin 1)
- RYR2 (ryanodine receptor 2)
- SLC8A1 (solute carrier family 8 member A1)
- TBX3 (T-box transcription factor 3)
